# sialate O-acetylesterase activity

Organism: Xenopus laevis
Source: Gene Ontology annotations
Aspect: molecular function
Evidence codes: IEA electronic annotation

Catalysis of the reaction: N-acetyl-O-acetylneuraminate (free or glycosidically bound) + H2O = N-acetylneuraminate + acetate.

Genes annotated directly (2):
- siae.L (sialic acid acetylesterase L homeolog): enables, IEA
- siae.S (sialic acid acetylesterase S homeolog): enables, IEA

Identifier: GO:0001681
Parent terms: is a acetylesterase activity
